Gene list: Norovirus Hu/GII.4/5M/USA/2004 full_polyprotein 1..1699
Species: Homo sapiens
Database: Enrichr library Virus-Host PPI P-HIPSTer 2020
Set type: human proteins that interact, or are predicted to interact, with a virus or viral protein
Resource: http://phipster.org/

Genes (58):
- YWHAQ (tyrosine 3-monooxygenase/tryptophan 5-monooxygenase activation protein theta)
- VARS1 (valyl-tRNA synthetase 1)
- PFAS (phosphoribosylformylglycinamidine synthase)
- VCP (valosin containing protein)
- HSP90AB1 (heat shock protein 90 alpha family class B member 1)
- TCF3 (transcription factor 3)
- STAT3 (signal transducer and activator of transcription 3)
- TERF2 (telomeric repeat binding factor 2)
- BAG3 (BAG cochaperone 3)
- ATM (ATM serine/threonine kinase)
- CALR (calreticulin)
- APP (amyloid beta precursor protein)
- DIAPH1 (diaphanous related formin 1)
- TP53 (tumor protein p53)
- EP300 (EP300 lysine acetyltransferase)
- SQSTM1 (sequestosome 1)
- CDK2 (cyclin dependent kinase 2)
- MSN (moesin)
- TAP2 (transporter 2, ATP binding cassette subfamily B member)
- SFN (stratifin)
- PKM (pyruvate kinase M1/2)
- CRK (CRK proto-oncogene, adaptor protein)
- FASLG (Fas ligand)
- PLEC (plectin)
- CD8A (CD8 subunit alpha)
- EZR (ezrin)
- ESR1 (estrogen receptor 1)
- FN1 (fibronectin 1)
- GRB2 (growth factor receptor bound protein 2)
- HSP90AA1 (heat shock protein 90 alpha family class A member 1)
- F2 (coagulation factor II, thrombin)
- YWHAE (tyrosine 3-monooxygenase/tryptophan 5-monooxygenase activation protein epsilon)
- BRCA1 (BRCA1 DNA repair associated)
- YWHAG (tyrosine 3-monooxygenase/tryptophan 5-monooxygenase activation protein gamma)
- STAT1 (signal transducer and activator of transcription 1)
- YWHAB (tyrosine 3-monooxygenase/tryptophan 5-monooxygenase activation protein beta)
- CASP8 (caspase 8)
- VCAM1 (vascular cell adhesion molecule 1)
- TARS1 (threonyl-tRNA synthetase 1)
- SRPK2 (SRSF protein kinase 2)
- LILRB1 (leukocyte immunoglobulin like receptor B1)
- YWHAZ (tyrosine 3-monooxygenase/tryptophan 5-monooxygenase activation protein zeta)
- RAD23B (RAD23 nucleotide excision repair protein B)
- EVL (Enah/Vasp-like)
- TERF1 (telomeric repeat binding factor 1)
- AR (androgen receptor)
- CUL3 (cullin 3)
- CUL1 (cullin 1)
- YWHAH (tyrosine 3-monooxygenase/tryptophan 5-monooxygenase activation protein eta)
- SUMO2 (small ubiquitin like modifier 2)
- TRIB3 (tribbles pseudokinase 3)
- CSNK2A1 (casein kinase 2 alpha 1)
- CTNNB1 (catenin beta 1)
- ABL1 (ABL proto-oncogene 1, non-receptor tyrosine kinase)
- NPM1 (nucleophosmin 1)
- TRAF2 (TNF receptor associated factor 2)
- CBX5 (chromobox 5)
- SRC (SRC proto-oncogene, non-receptor tyrosine kinase)
